platelet-derived growth factor complex
Homo sapiens, Gene Ontology annotations

A protein complex consisting of two chains of platelet-derived growth factor (PDGF) subunits. PDGF dimers bind to PDGF receptors in the plasma membrane and induce receptor dimerization and activation. PDGFs are involved in a wide variety of signaling processes. PDGFs are found in all vertebrates where at least 2 different chains (A and B) exist. In human (and other mammals), four types of PDGF chains (A, B, C, and D) are known which form five different dimers (AA, AB, BB, CC and DD).

Identifier: GO:1990265
Parent terms: is a growth factor complex
Aspect: cellular component
Evidence codes: IPI physical interaction

Genes annotated directly (2):
- PDGFA (platelet derived growth factor subunit A): part of, IPI PMID:7679113
- PDGFB (platelet derived growth factor subunit B): part of, IPI PMID:7679113
